ARPC3P1 (Homo sapiens): relations recorded in curated interaction databases

ARPC3P1 interacts with ACTR3B (BioGRID) [PMID 17353931].